Organism: Escherichia coli K-12
Source: Gene Ontology annotations
Aspect: biological process
Evidence codes: IMP mutant phenotype

Genes annotated directly (1):
- ascB (cryptic 6-phospho-beta-glucosidase AscB): acts upstream of or within, IMP PMID:3042507

GO term: cellobiose catabolic process
The chemical reactions and pathways resulting in the breakdown of a cellobiose.
Identifier: GO:2000892
Synonyms: cellobiose catabolism
Parent terms: is a disaccharide catabolic process; is a cellobiose metabolic process
